Organism: Homo sapiens
Source: ChEA3 tissue library, adipose
Content: genes co-expressed with the factor in samples of this tissue

Co-expressed genes (300):
RTEL1P1, STX1B, NINL, GAD2, AIPL1, GPR22, RALYL, MED12L, TLR10, XKR6, CA13, KPNB1, TEX21P, TFAP2C, PCDHA5, SLC38A11, CAMK2B, CNGB1, BMPR1AP1, CCDC144CP, CACNG2, PRLHR, CYP4F3, LIPH, EPPK1,
SIM2, SLC17A8, RP11-503N18.5, CES3, YWHAQP5, TMPRSS3, TVP23A, CREG2, PPARA, ZNF678, IL5RA, KCNJ2, PAX6, TBX5, GCNT4, PLCE1, KICS2, AHDC1, AP000925.2, RP11-617J18.1, TRIM41, NPAS3, PAX1, AL513523.1, AL513523.2,
ONECUT2, EEF1A1P14, ISG20, B3GNT7, DLX6, OCLN, RP11-583F2.1, AMER3, RUNX3, PDE6B, DAPP1, CYP1A2, USP49, SYT5, AC073065.3, COG7, HS3ST2, ERVMER34-1, AC073055.2, H4C15, GPR135, APOBEC3D, GNAZ, CTSLP2, FOXL2NB,
ANKS1B, SERTAD4, SLC35F1, ADH6, SYT14, FAM110B, FANK1, EYA1, RP5-994D16.11, PRRG3, HEPACAM, CDH15, RP11-229P13.2, CSMD1, COMMD4, ST7L, SKIDA1, SLC3A1, MTA2, ASB15, P2RX4, ACSL6, ZNF570, IFT56, MOGAT3,
GAREM1, OSBPL6, CCNI2, EGLN3, CEP41, CPEB1, ZSCAN26, NRXN3, RP11-480O10.2, ZDHHC2, GABBR2, REEP1, TOX4, PAX5, KBTBD4, RP11-350G24.2, EFCAB3, SRSF6, CENPQ, LRRC4C, RND2, CTD-2369P2.10, ABHD18, OTUD1, HINFP,
HSBP1L1, RAP2C, AC000367.1, GINS4, DOK2, ANO5, NT5DC3, RPS7P4, PAN3, CHIC2, RP11-334E6.2, APBA1, EXPH5, KAT8, TKFC, PITX1, KCNJ5, ZNF100, FAM174B, PXMP4, DNMT3A, TTC9C, KXD1, CLEC1A, SHANK2,
AMMECR1, RP11-93O17.2, PDZD7, MPZL3, SLC35E2A, SH2D4A, DNAJC25, SNX27, KIAA1210, CELF4, LRRC69, ARID3A, RPS2P45, TNFSF13B, PTS, RP11-473P24.2, Z97634.3, SUSD6, FBXL17, TBR1, SLC14A1, HMGN1P14, E2F3, RAD52, CARMIL1,
PCNX2, MYO9A, RIPPLY3, CDH7, TMCO6, LDB3, SRCIN1, SCN3B, NPFFR1, SLFN13, ZNF584, KRABD5, RP11-628J14.1, ACVR2A, PDE10A, FAM234B, PCDHB9, CNKSR2, ATP1B2, RPS3AP46, LLNLF-187D8.1, VAMP2, WDR31, GRM3, RFC3,
NUDT6, GJD2, PAK3, SHOX, RAB21, CD226, SPATA17, MTTP, MARVELD3, RBM43, KAT7, SERPINB9, REX1BD, PDGFA, KBTBD7, UBTFL9, HOXA5, BMPR1B, KSR2, TMEM144, COA6, MMS22L, HAUS5, TMEM134, PCDHGA10,
ZNF578, TIMM29, FAM110D, GPR35, CNR2, ANK3, ERCC4, SLITRK5, RAD51C, WDR43, ZNF527, RP4-569D19.5, TEKT4P2, RIC3, NCALD, ZNF284, NMD3, METTL9, MYO1G, BUB1B, U2AF1L4, SCYL3, ZNF414, ZNF836, SLC41A2,
LYRM4, BTBD7P1, TRNT1, SPATA4, HNF1B, MRPS23, BIRC3, CHST5, PRRT2, DLL4, TIAL1, MRPL2, MYOG, TNFRSF13C, SMARCD1, ZNF66, KLHL8, CPNE5, PHIP, AFMID, HAUS3, HAGH, SHC4, PCDHB1, PIAS2,
BIRC5, PIGX, KLHL7, IFT88, CDKAL1, IPO9, NEUROD2, IKZF3, ZBED5, HIVEP3, SDC3, HDAC9, CDC42SE1, UBE2O, SENP2, RAB12, WHAMMP2, RP11-43P5.1, PRCP, KCNMB4, OTUD7B, MS4A10, AC091493.1, FAM76A, GID8

Transcription factor: TGIF2 (TGFB induced factor homeobox 2)
